actin cytoskeleton organization
Macaca mulatta, Gene Ontology annotations

A process that is carried out at the cellular level which results in the assembly, arrangement of constituent parts, or disassembly of cytoskeletal structures comprising actin filaments and their associated proteins.

Identifier: GO:0030036
Synonyms: actin cytoskeleton organisation
Parent terms: is a cytoskeleton organization; is a actin filament-based process
Child terms with annotated genes: actin filament organization (227); cortical actin cytoskeleton organization (27); establishment or maintenance of actin cytoskeleton polarity (1); actomyosin structure organization (90); myosin filament organization (1); postsynaptic actin cytoskeleton organization (14); presynaptic actin cytoskeleton organization (3)
Aspect: biological process
Evidence codes: IBA biological aspect of ancestor; IEA electronic annotation; ISS sequence or structural similarity

Genes annotated directly (1):
- CXADR (CXADR Ig-like cell adhesion molecule): involved in, IEA; ISS

Genes annotated directly: involved in, IEA (96):
CDC42BPA, FLNB, ADD2, CRK, PIP5K1A, ABRA, HMCN1, FLNC, CDC42, ASB2, RHOQ, PFN3, NPHS2, PFN1, FGF7, KIT, NUAK2, CORO1A, A0A1D5Q2E8, MRTFA, FHOD1, ANXA1, FMNL1, PAK1, KANK1,
ARFIP2, FER, PKP3, DIAPH2, PLEC, TAOK2, S1PR2, MYH9, ATP2C1, XIRP2, ANTXR1, FLNA, FMN2, SRF, INF2, BRSK2, FHDC1, PACSIN2, GRID2IP, EZR, DIAPH1, INSRR, PIK3CA, S1PR1, DAAM1,
POF1B, FGF10, CDC42EP2, TNIK, PHACTR1, PFN2, DIAPH3, FMNL3, ARFGAP3, PTPN1, GAS2L3, SPIRE1, ROCK2, NF2, CORO7, FHOD3, PALLD, MKLN1, RAP2A, ROCK1, ABL1, ELMO1, FGD1, RAC3, PHPT1,
GSN, RHOJ, CORO1B, FARP2, FOXJ1, RICTOR, DMTN, WAS, FSCN1, WASL, TBCK, RHOA, PTK7, CLDN19, FMN1, SPIRE2, DAAM2, DOCK2, CLDN3, MYH10, FMNL2

Genes annotated directly: involved in, IEA; IBA (10):
- SPTA1 (spectrin alpha, erythrocytic 1)
- WASF1 (WASP family member 1)
- CAPZB (capping actin protein of muscle Z-line subunit beta)
- PHACTR4 (phosphatase and actin regulator 4)
- WASF3 (WASP family member 3)
- SPTBN1 (spectrin beta, non-erythrocytic 1)
- PARVG (parvin gamma)
- SPTBN2 (spectrin beta, non-erythrocytic 2)
- PARVB (parvin beta)
- MINK1 (misshapen like kinase 1)

Genes annotated directly: involved in, IBA (54):
ACTN2, PHACTR2, SMTN, PDLIM7, TESK1, MICAL2, MICAL3, ACAP3, TLN2, SPTBN5, SIPA1L1, ACAP2, TLN1, LIX1, OPHN1, ACTN3, ACTN1, PDLIM5, PDLIM1, A0A5F7ZUN3, STARD8, LIMK2, LIMK1, FHL3, CAPZA1,
LIX1L, ARHGEF10L, THSD7B, SPTAN1, ACAP1, SSH2, CAPZA3, DLC1, SMTNL1, PDLIM3, ACTN4, SSH3, CAPZA2, PHACTR3, AMOT, LDB3, ARHGEF10, STARD13, MICALL1, SMTNL2, TESK2, SPECC1, EHBP1, AMOTL1, THSD7A,
PDLIM2, SPECC1L, ARHGEF17, EHBP1L1

Genes annotated directly: involved in, IBA; IEA (7):
SSH1, WASF2, PLEK, PARVA, PDLIM4, SPTB, PLEK2

Further genes annotated to more specific terms (261):
ARHGEF2, MYO1D, CGNL1, EMP2, IGSF22, FSCN2, RFLNA, TTC17, DPYSL3, ACTL8, AQP2, ARPC2, CASQ2, MARCKSL1, TPM1, VASP, ERMN, CALD1, SHROOM2, CASQ1, ELMO2, GAS2L2, TPM2, LMOD1, TLR9,
IQGAP2, TMOD3, ARHGAP36, LOC705671, LIMD2, TAGLN2, MYO19, CORO1C, FLII, MYPN, HIP1R, PACSIN1, SHROOM3, F11R, MYO1C, ACTC1, AVIL, SHROOM4, ARRB1, AIF1L, WASHC5, TAGLN3, LLGL1, A0A5F8APT4, ARHGAP35,
PGM5, ARHGAP12, LLGL2, CORO2A, TNNT2, ARHGAP6, CDC42BPG, LCP1, MYO5A, EPB41, LOC106995404, ITGB5, TMOD2, MYO1H, SCIN, SIX4, TPM4, CSRP3, VILL, A0A5F8AMX2, KLHL41, ARPC5L, CNN3, CNP, SYNPO2,
ACTR2, PCLO, BCAR1, COBL, TRIM27, RTKN, TNFAIP1, H9H3N9, BLOC1S6, INPPL1, MYO7B, SHROOM1, ARPC4, GHSR, MYBPC3, ACTB, MSRB2, RHOF, MYO18A, CUL3, ILK, MYOZ2, EPB41L5, RND1, MYH11,
RHOH, RHOBTB1, CIT, MNMIP1, TRPV3, FAM171A1, HIP1, KPTN, SVEP1, ARPC1A, SWAP70, BAIAP2, MYO7A, MYO5B, MYBPC1, EVL, CD2AP, MICAL1, GAS2L1, TWF1, CORO6, LUZP1, CORO2B, PPP1R9B, TMOD1,
EPB41L2, NEBL, MYBPC2, EPB41L4B, MYBPH, SH3BP1, MYO1B, A0A5F8A3D7, ARPC3, NEURL2, ANLN, TMOD4, LMOD2, MISP, DNM2, ACTE1, CFL2, SH3KBP1, SRC, BRK1, KCNC3, SETD3, KASH5, FSCN3, RAC1,
RHOD, HCLS1, WIPF3, ACTA1, GAS2, ARPC5, WASHC1, MYOM1, ACTBL2, WDR1, UBE2D4, NCKAP1L, LMOD3, ZBED3, NRAP, ACTG1, TMSB4X, PLS1, NDST1, MYO1E, BAIAP2L2, CAP2, A0A1D5QYU5, KRT19, CAP1,
CERS5, RHOG, DEF6, WASHC3, CSRP2, AIF1, RFLNB, MARCKS, CNN1, MYL9, EFHD2, PLS3, DLG1, ANG, MYO1G, ESPN, SH3GL2, EPB41L1, TTLL3, ESPNL, SYNPO2L, SAMD14, LOC700393, MYO1F, ELMO3,
CARMIL1, WHAMM, IQGAP1, LIMCH1, ZYX, CAPG, TRPV4, RND3, EPB41L3, ARPC1B, MYOZ3, TTN, PDGFRA, PROX1, MYO15A, RACGAP1, RHOV, CFLAR, ACTR3B, VIL1, CFL1, MYOZ1, ACTR3, JMY, MYH14,
ARF6, TPM3, KCTD13, RHOBTB2, PPP1R9A, RND2, FAM107A, MYO5C, MYOM2, TNNT3, CARMIL2, MYO18B, DSTN, CNN2, TMSB10, TMSB15A, RAC2, MYO6, SRCIN1, CATIP, DBN1, MYO1A, ARHGAP25, ALKBH4, EPS8,
LOC695267, IQGAP3, PDGFRB, MAD2L2, ENAH, MYOM3, F7GPG9, RHOU, TNNT1, CDC42BPB, BAIAP2L1
